Gene list: CHD1
Species: Homo sapiens
Database: Harmonizome dataset Pathway Commons Protein-Protein Interactions
Description: chromodomain helicase DNA binding protein 1. The CHD family of proteins is characterized by the presence of chromo (chromatin organization modifier) domains and SNF2-related helicase/ATPase domains. CHD genes alter gene expression possibly by modification of chromatin structure thus altering access of the transcriptional apparatus to its chromosomal DNA template. [provided by RefSeq, Jul 2008] (NCBI Entrez Gene Database, 1105)
Link: http://www.ncbi.nlm.nih.gov/gene/1105
Set type: interacting protein
Association: protein-protein associations from low-throughput or high-throughput protein-protein interaction data
Measurement: association by data aggregation

Genes (57):
ISG15, HDAC1, TAF1B, TAF2, TAF10, UHRF2, EIF2S2, H3-3A, RPA1, TAF13, TAF11, SPP1, SUMO2, TAF3, EIF3D, HMGA1, RTCB, TAF4B, AGO1, PHF8, SRSF3, CDC73, TAF5, EIF3G, TAF8,
TAF9B, ING2, TAF12, TAF4, NOP56, MATR3, PRPF6, SIRT7, ELAVL1, SMARCAL1, WDR18, BPTF, TAF1, MLLT1, PAF1, NCOR1, SAFB, SUMO1, PARP1, SSRP1, CEBPA, KDM5A, H3-4, ARRB1, UBC,
TBP, BCLAF1, TAF7, ING1, TAF9, TAF6, H3C2
